PMC4267785-pone.0114739.s001.xlsx-FDR 0 1 up-Unnamed 2
Homo sapiens, Enrichr library Rummagene signatures

Study: PMC4267785
Set type: gene sets mined from supplementary tables of open-access papers
Resource: https://rummagene.com/

Labelled up (99):
- COPZ2 (coat protein complex I subunit zeta 2)
- FGF19 (fibroblast growth factor 19)
- NKX6-1 (NK6 homeobox 1)
- BOLA2 (bolA family member 2)
- GBP1 (guanylate binding protein 1)
- DCBLD2 (discoidin, CUB and LCCL domain containing 2)
- CA2 (carbonic anhydrase 2)
- VEZF1 (vascular endothelial zinc finger 1)
- GPD1 (glycerol-3-phosphate dehydrogenase 1)
- RBP7 (retinol binding protein 7)
- SLC50A1 (solute carrier family 50 member 1)
- CNDP1 (carnosine dipeptidase 1)
- IL1A (interleukin 1 alpha)
- PLB1 (phospholipase B1)
- MYO5B (myosin VB)
- CITED1 (Cbp/p300 interacting transactivator with ED-rich tail 1)
- ADAM19 (ADAM metallopeptidase domain 19)
- TNFRSF12A (TNF receptor superfamily member 12A)
- FCRLA (Fc receptor like A)
- CDC42SE1 (CDC42 small effector 1)
- SERPINE1 (serpin family E member 1)
- ISG20 (interferon stimulated exonuclease gene 20)
- PFN1 (profilin 1)
- FOLH1B (folate hydrolase 1B (pseudogene))
- LLGL1 (LLGL scribble cell polarity complex component 1)
- GNG12 (G protein subunit gamma 12)
- BOLA2B (bolA family member 2B)
- RNF128 (ring finger protein 128)
- UGT2A1 (UDP glucuronosyltransferase family 2 member A1 complex locus)
- GBP2 (guanylate binding protein 2)
- FABP5 (fatty acid binding protein 5)
- IGFL2 (IGF like family member 2)
- ITPKB (inositol-trisphosphate 3-kinase B)
- ROBO1 (roundabout guidance receptor 1)
- TSGA10 (testis specific 10)
- TFPI2 (tissue factor pathway inhibitor 2)
- AASS (aminoadipate-semialdehyde synthase)
- APPL2 (adaptor protein, phosphotyrosine interacting with PH domain and leucine zipper 2)
- GRIK2 (glutamate ionotropic receptor kainate type subunit 2)
- SERPINB8 (serpin family B member 8)
- LRRC15 (leucine rich repeat containing 15)
- GJB3 (gap junction protein beta 3)
- COL22A1 (collagen type XXII alpha 1 chain)
- EMILIN2 (elastin microfibril interfacer 2)
- PBX4 (PBX homeobox 4)
- PLAUR (plasminogen activator, urokinase receptor)
- NGFR (nerve growth factor receptor)
- FABP5P3 (fatty acid binding protein 5 pseudogene 3)
- GSTT2 (glutathione S-transferase theta 2 (gene/pseudogene))
- GNG8 (G protein subunit gamma 8)
- FCMR (Fc mu receptor)
- MDK (midkine)
- MAG (myelin associated glycoprotein)
- HSD17B3 (hydroxysteroid 17-beta dehydrogenase 3)
- CYB561D1 (cytochrome b561 family member D1)
- PCSK6 (proprotein convertase subtilisin/kexin type 6)
- KLF3 (KLF transcription factor 3)
- DHH (desert hedgehog signaling molecule)
- BCHE (butyrylcholinesterase)
- TIMP1 (TIMP metallopeptidase inhibitor 1)
- PDE4B (phosphodiesterase 4B)
- CMTM7 (CKLF like MARVEL transmembrane domain containing 7)
- FOLH1 (folate hydrolase 1)
- SH3PXD2B (SH3 and PX domains 2B)
- RASGEF1B (RasGEF domain family member 1B)
- CYB5R2 (cytochrome b5 reductase 2)
- GLIS2 (GLIS family zinc finger 2)
- DMRT2 (doublesex and mab-3 related transcription factor 2)
- IGFL4 (IGF like family member 4)
- KCNS3 (potassium voltage-gated channel modifier subfamily S member 3)
- CYP19A1 (cytochrome P450 family 19 subfamily A member 1)
- KLK6 (kallikrein related peptidase 6)
- SYNE3 (spectrin repeat containing nuclear envelope family member 3)
- PBX3 (PBX homeobox 3)
- ADAM9 (ADAM metallopeptidase domain 9)
- NAALADL2 (N-acetylated alpha-linked acidic dipeptidase like 2)
- FAM89A (family with sequence similarity 89 member A)
- MUC3A (mucin 3A, cell surface associated)
- MUC3B (mucin 3B, cell surface associated)
- LRRFIP2 (LRR binding FLII interacting protein 2)
- MPC1 (mitochondrial pyruvate carrier 1)
- NRP2 (neuropilin 2)
- SH3D19 (SH3 domain containing 19)
- WNT1 (Wnt family member 1)
- SLITRK6 (SLIT and NTRK like family member 6)
- IGFL3 (IGF like family member 3)
- PTHLH (parathyroid hormone like hormone)
- GPAT3 (glycerol-3-phosphate acyltransferase 3)
- VLDLR (very low density lipoprotein receptor)
- PTPN13 (protein tyrosine phosphatase non-receptor type 13)
- GSTT2B (glutathione S-transferase theta 2B)
- TMEM37 (transmembrane protein 37)
- LHFPL3 (LHFPL tetraspan subfamily member 3)
- GNG7 (G protein subunit gamma 7)
- CD44 (CD44 molecule (IN blood group))
- GBP3 (guanylate binding protein 3)
- ADAMTS4 (ADAM metallopeptidase with thrombospondin type 1 motif 4)
- TNK2 (tyrosine kinase non receptor 2)
- SLC7A14 (solute carrier family 7 member 14)
